HUNTINGTON DISEASE-LIKE 2
Homo sapiens, DisGeNET, all sources

UMLS: C1847987
Class: Disease or Syndrome

Score 0.3 or more (1):
JPH3

Score below 0.1, mostly text-mined (17):
PANK2, PPP2R2B, CACNA1A, ATN1, HTT, LY6E, MBNL1, ATXN2, ATXN8OS, TBP, TK2, MBNL2, ATXN10, TWNK, GJC2, BEAN1, C9orf72
